GO term: chemical synaptic transmission, postsynaptic
Species: Macaca mulatta
Database: Gene Ontology annotations
Description: The part of synaptic transmission occurring in the post-synapse: a signal transduction pathway consisting of neurotransmitter receptor activation and its effects on postsynaptic membrane potential and the ionic composition of the postsynaptic cytosol.
Identifier: GO:0099565
Synonyms: postsynaptic process involved in chemical synaptic transmission
Parent terms: is a cell surface receptor signaling pathway; is a nervous system process; part of chemical synaptic transmission
Child terms with annotated genes: excitatory postsynaptic potential (37); inhibitory postsynaptic potential (3)
Aspect: biological process
Evidence codes: IEA electronic annotation

Genes annotated directly: involved in, IEA (20):
- CHRNE (cholinergic receptor nicotinic epsilon subunit)
- CHRNA4 (cholinergic receptor nicotinic alpha 4 subunit)
- CHRNB2 (cholinergic receptor nicotinic beta 2 subunit)
- CHRNB1 (cholinergic receptor nicotinic beta 1 subunit)
- CHRNA3 (cholinergic receptor nicotinic alpha 3 subunit)
- CHRNA10 (cholinergic receptor nicotinic alpha 10 subunit)
- CHRNB3 (cholinergic receptor nicotinic beta 3 subunit)
- CHRND (cholinergic receptor nicotinic delta subunit)
- CHRNA5 (cholinergic receptor nicotinic alpha 5 subunit)
- CHRNA7 (cholinergic receptor nicotinic alpha 7 subunit)
- EEA1 (early endosome antigen 1)
- LOC719678
- CHRNB4 (cholinergic receptor nicotinic beta 4 subunit)
- INSYN1 (inhibitory synaptic factor 1)
- CHRNG (cholinergic receptor nicotinic gamma subunit)
- CHRNA2 (cholinergic receptor nicotinic alpha 2 subunit)
- CHRNA9 (cholinergic receptor nicotinic alpha 9 subunit)
- CHRNA6 (cholinergic receptor nicotinic alpha 6 subunit)
- CHRNA1 (cholinergic receptor nicotinic alpha 1 subunit)
- NOTCH1 (notch receptor 1)

Further genes annotated to more specific terms (22):
BEGAIN, GABRB3, GLRA1, GLRA2, GLRA3, GLRA4, GLRB, GRIN2A, GRIN2B, GRIN2C, GRIN2D, INSYN2A, LRRK2, MPP2, NPAS4, P2RX1, P2RX2, P2RX3, P2RX4, P2RX5, P2RX6, P2RX7
